Gene set: positive regulation of respiratory burst
Species: Homo sapiens
Database: Harmonizome dataset GO Biological Process Annotations 2023
Description: Any process that increases the rate frequency or extent of a phase of elevated metabolic activity, during which oxygen consumption increases; this leads to the production, by an NADH dependent system, of hydrogen peroxide (H2O2), superoxide anions and hydroxyl radicals. (Gene Ontology, GO_0060267)
Link: http://amigo.geneontology.org/amigo/term/GO_0060267
Set type: biological process
Association: gene-biological process associations from curated gene annotations
Measurement: association by literature curation

Genes (9):
IGHA2, IGHA1, EHHADH, INS, CAMK1D, INSR, RPS19, CLEC7A, JCHAIN
